Organism: Rattus norvegicus
Source: Rat Genome Database, Mammalian Phenotype annotations

Genes whose perturbation gives this phenotype (2):
- Lrp5 (LDL receptor related protein 5): PMID:32833527
- Pde6b (phosphodiesterase 6B): PMID:31009522

Phenotype: abnormal retina blood vessel pattern
anomaly in the systematic arrangement of the blood vessels supplying the retina
Identifier: MP:0010098
Synonyms: abnormal retinal blood vessel pattern
Parent terms: is a abnormal retina vasculature morphology
